Gene set: KCNQ1
Species: Homo sapiens
Database: Harmonizome dataset Pathway Commons Protein-Protein Interactions
Description: potassium channel, voltage gated KQT-like subfamily Q, member 1. This gene encodes a voltage-gated potassium channel required for repolarization phase of the cardiac action potential. This protein can form heteromultimers with two other potassium channel proteins, KCNE1 and KCNE3. Mutations in this gene are associated with hereditary long QT syndrome 1 (also known as Romano-Ward syndrome), Jervell and Lange-Nielsen syndrome, and familial atrial fibrillation. This gene exhibits tissue-specific imprinting, with preferential expression from the maternal allele in some tissues, and biallelic expression in others. This gene is located in a region of chromosome 11 amongst other imprinted genes that are associated with Beckwith-Wiedemann syndrome (BWS), and itself has been shown to be disrupted by chromosomal rearrangements in patients with BWS. Alternatively spliced transcript variants have been found for this gene. [provided by RefSeq, Aug 2011] (NCBI Entrez Gene Database, 3784)
Link: http://www.ncbi.nlm.nih.gov/gene/3784
Set type: interacting protein
Association: protein-protein associations from low-throughput or high-throughput protein-protein interaction data
Measurement: association by data aggregation

Genes (28):
- AKAP9 (A-kinase anchoring protein 9)
- AP2M1 (adaptor related protein complex 2 subunit mu 1)
- ATP4A (ATPase H+/K+ transporting subunit alpha)
- CALM1 (calmodulin 1)
- GRB2 (growth factor receptor bound protein 2)
- HSPA4 (heat shock protein family A (Hsp70) member 4)
- KCNE1 (potassium voltage-gated channel subfamily E regulatory subunit 1)
- KCNE2 (potassium voltage-gated channel subfamily E regulatory subunit 2)
- KCNE4 (potassium voltage-gated channel subfamily E regulatory subunit 4)
- KCNQ2 (potassium voltage-gated channel subfamily Q member 2)
- NEDD4 (NEDD4 E3 ubiquitin protein ligase)
- NEDD4L (NEDD4 like E3 ubiquitin protein ligase)
- PPP1CA (protein phosphatase 1 catalytic subunit alpha)
- PRKACA (protein kinase cAMP-activated catalytic subunit alpha)
- PRKAR2A (protein kinase cAMP-dependent type II regulatory subunit alpha)
- PSMB5 (proteasome 20S subunit beta 5)
- PSMC1 (proteasome 26S subunit, ATPase 1)
- PSMC2 (proteasome 26S subunit, ATPase 2)
- PSMC3 (proteasome 26S subunit, ATPase 3)
- PSMD1 (proteasome 26S subunit, non-ATPase 1)
- PSMD12 (proteasome 26S subunit, non-ATPase 12)
- PSMD13 (proteasome 26S subunit, non-ATPase 13)
- PSMD3 (proteasome 26S subunit, non-ATPase 3)
- PSMD6 (proteasome 26S subunit, non-ATPase 6)
- PSMD7 (proteasome 26S subunit, non-ATPase 7)
- TRAF6 (TNF receptor associated factor 6)
- UBC (ubiquitin C)
- USP2 (ubiquitin specific peptidase 2)
